Organism: Bos taurus
Source: Gene Ontology annotations
Aspect: biological process
Evidence codes: IBA biological aspect of ancestor

Genes annotated directly (1):
- SART1 (spliceosome associated factor 1, recruiter of U4/U6.U5 tri-snRNP): involved in, IBA

GO term: maturation of 5S rRNA
Any process involved in the maturation of a precursor 5S ribosomal RNA (rRNA) molecule into a mature 5S rRNA molecule.
Identifier: GO:0000481
Parent terms: is a rRNA processing
